GO term: multivesicular body membrane
Species: Drosophila melanogaster
Database: Gene Ontology annotations
Description: The lipid bilayer surrounding a multivesicular body.
Identifier: GO:0032585
Synonyms: multivesicular endosome membrane; MVB membrane; MVE membrane
Parent terms: is a late endosome membrane; part of multivesicular body
Aspect: cellular component
Evidence codes: IDA direct assay; IEA electronic annotation

Genes annotated directly (2):
- Hmt-1 (Heavy metal tolerance factor 1): located in, IEA
- Rab5 (Rab5): located in, IDA (part of neuronal cell body) PMID:12876219
